Organism: Homo sapiens
Source: Human Phenotype Ontology gene annotations

Genes with this phenotype in their diseases (5):
- ITGA2B (integrin subunit alpha 2b): Glanzmann thrombasthenia 1 (OMIM:273800, 1/1)
- TPM4 (tropomyosin 4): bleeding disorder, platelet-type, 25 (OMIM:620486, 2/3)
- EPHB2 (EPH receptor B2): bleeding disorder, platelet-type, 22 (OMIM:618462, 2/2)
- F2 (coagulation factor II, thrombin): Congenital factor II deficiency (ORPHA:325, occasional)
- BLOC1S3 (biogenesis of lysosomal organelles complex 1 subunit 3): Hermansky-Pudlak syndrome 8 (OMIM:614077, 2/6)

Phenotype: Excessive bleeding from superficial cuts
An abnormally increased degree of bleeding following a superficial injury to the surface of the skin.
Identifier: HP:0030138
Parent terms: is a Abnormal bleeding
